Organism: Homo sapiens
Source: DSigDB
Evidence: PubChem bioassay activity

Targets (7):
- AR (androgen receptor): Potency 21.3138 uM; Ratio Potency (uM) 22.1476 uM; Potency 40.8268 uM; Ratio Potency (uM) 42.424 uM
- NR1H4 (nuclear receptor subfamily 1 group H member 4)
- ESR1 (estrogen receptor 1): Potency 45.8084 uM; Ratio Potency (uM) 51.3979 uM
- NFE2L2 (NFE2 like bZIP transcription factor 2): Potency 32.1512 uM; Ratio Potency (uM) 42.8743 uM
- PPARG (peroxisome proliferator activated receptor gamma)
- NR3C1 (nuclear receptor subfamily 3 group C member 1): Potency 45.8084 uM
- TDP1 (tyrosyl-DNA phosphodiesterase 1): Potency 23.715 uM

Compound: prazepam
